Organism: Danio rerio
Source: Gene Ontology annotations
Aspect: biological process
Evidence codes: IMP mutant phenotype

Genes annotated directly (1):
- e2f5 (E2F transcription factor 5): acts upstream of or within, IMP PMID:32196499

GO term: female somatic sex determination
The determination of sex and sexual phenotypes in a female organism's soma.
Identifier: GO:0019101
Parent terms: is a somatic sex determination; is a female sex determination
